Organism: Sus scrofa
Source: Gene Ontology annotations
Aspect: molecular function
Evidence codes: IEA electronic annotation; ISS sequence or structural similarity

Genes annotated directly (1):
- ERO1A (endoplasmic reticulum oxidoreductase 1 alpha): enables, IEA; ISS

Genes annotated directly: enables, IEA (5):
QSOX2, GFER, ERO1B, P4HB, QSOX1

GO term: thiol oxidase activity
Catalysis of the reaction: 2 R'C(R)SH + O2 = R'C(R)S-S(R)CR' + 2 H2O2.
Identifier: GO:0016972
Parent terms: is a disulfide oxidoreductase activity; is a oxidoreductase activity, acting on a sulfur group of donors, oxygen as acceptor
Child terms with annotated genes: flavin-dependent sulfhydryl oxidase activity (4)
